Highly expressed in Bronchial epithelial cell
Mus musculus, miEAA, Cellular miRNAome Highly expressed mature

microRNAs (15):
mmu-let-7c-5p mmu-let-7f-5p mmu-miR-141-3p mmu-miR-181a-5p mmu-miR-191-5p mmu-miR-205-5p mmu-miR-21a-5p mmu-miR-22-3p mmu-miR-26a-5p mmu-miR-27a-3p mmu-miR-30a-5p mmu-miR-34c-5p mmu-miR-449a-5p mmu-miR-92b-3p mmu-miR-99b-5p
